Organism: Pseudomonas putida KT2440
Source: iModulonDB, dataset precise321
Method: independent component analysis of an RNA expression compendium
Expression variance explained: 0.51%

Member genes:
- fruB (PP_0793): Phosphotransferase system, fructose-specific EI/HPr/EIIA components [Carbohydrate transport and metabolism]
- fruK (PP_0794): 1-phosphofructokinase monomer [Coenzyme transport and metabolism]
- fruA (PP_0795): fructose PTS permease - IIBC component [Carbohydrate transport and metabolism]
- PP_3443: putative glyceraldehyde-3-phosphate dehydrogenase [Energy production and conversion]

iModulon: FruR iModulon
Regulator: FruR
Function: Fructose catabolism
Category: Carbon
Overlap with the known regulon: precision 75%, recall 60%
